Gorham's disease
Homo sapiens, Enrichr library Rare Diseases GeneRIF Gene Lists

Set type: genes associated with a disease
Resource: https://www.ncbi.nlm.nih.gov/gene/about-generif

Genes (21):
- ABCC5 (ATP binding cassette subfamily C member 5)
- ADAM17 (ADAM metallopeptidase domain 17)
- COL1A1 (collagen type I alpha 1 chain)
- CXCR4 (C-X-C motif chemokine receptor 4)
- FRZB (frizzled related protein)
- IL6R (interleukin 6 receptor)
- ITGBL1 (integrin subunit beta like 1)
- MAFB (MAF bZIP transcription factor B)
- MIR211 (microRNA 211)
- MMP2 (matrix metallopeptidase 2)
- MMP9 (matrix metallopeptidase 9)
- NAMPT (nicotinamide phosphoribosyltransferase)
- NFKB1 (nuclear factor kappa B subunit 1)
- PLAC8 (placenta associated 8)
- PRNCR1 (prostate cancer associated non-coding RNA 1)
- RBP4 (retinol binding protein 4)
- RUNX2 (RUNX family transcription factor 2)
- TGFB1 (transforming growth factor beta 1)
- TNFRSF11A (TNF receptor superfamily member 11a)
- TNFSF11 (TNF superfamily member 11)
- USP6 (ubiquitin specific peptidase 6)
